Structure: P4.p hermaphrodite
Species: Caenorhabditis elegans
Database: Alliance of Genome Resources curated wild-type expression
Description: descendent cell of post-embryonic blast cell P4, posterior, in hermaphrodite.
Identifier: WBbt:0008117
Parent terms: is a P4.p; is a vulval precursor cell

Genes expressed here (62):
- lin-35 (Retinoblastoma-like protein homolog lin-35): (Nematoda Life Stage, immunohistochemistry) PMID:9875852
- pry-1 (Axin-like protein pry-1): (Nematoda Life Stage, in situ reporter) PMID:12023307
- cki-2 (Cyclin-dependent kinase inhibitor domain-containing protein): (Nematoda Life Stage, in situ reporter) PMID:19597327
- lin-39 (Homeobox protein lin-39): (Nematoda Life Stage, in situ reporter) PMID:8101474; (Nematoda Life Stage, in situ reporter) PMID:16412617; 2 more
- sur-5 (Acetoacetyl-CoA synthetase): (Nematoda Life Stage, in situ reporter) PMID:9671465
- set-16 (PHD-type domain-containing protein): (Nematoda Life Stage, in situ reporter) PMID:20188723
- gon-14 (HAT C-terminal dimerization domain-containing protein): (Nematoda Life Stage, in situ reporter) PMID:16322520
- let-23 (Receptor tyrosine-protein kinase let-23;receptor protein-tyrosine kinase): (Nematoda Life Stage, immunohistochemistry) PMID:10359617; (Nematoda Life Stage, in situ reporter) PMID:8612272
- lag-2 (Protein lag-2): (Nematoda Life Stage, in situ reporter) PMID:14960273
- osm-11 (Notch ligand osm-11): (Nematoda Life Stage, in situ reporter) PMID:18700817; (Nematoda Life Stage, immunohistochemistry) PMID:18700817
- acds-10 (Acyl-CoA dehydrogenase family member 11): (Nematoda Life Stage, in situ reporter) PMID:16239437
- lin-25 (Protein lin-25): (Nematoda Life Stage, immunohistochemistry) PMID:9806929
- smp-1 (Sema domain-containing protein;Semaphorin-1A): (Nematoda Life Stage, in situ reporter) PMID:15936335
- vrk-1 (Serine/threonine-protein kinase VRK1): (Nematoda Life Stage, in situ reporter) PMID:19679119
- dab-1 (PID domain-containing protein): (Nematoda Life Stage, in situ reporter) PMID:14630941
- alx-1 (Apoptosis-linked gene 2-interacting protein X 1): (Nematoda Life Stage, in situ reporter) PMID:16236769
- sel-2 (Putative neurobeachin homolog): (Nematoda Life Stage, in situ reporter) PMID:17215302
- smo-1 (Small ubiquitin-related modifier): (Nematoda Life Stage, in situ reporter) PMID:15466489
- sem-5 (Sex muscle abnormal protein 5): (Nematoda Life Stage, in situ reporter) PMID:16495308
- let-765 (Protein strawberry notch homolog): (Nematoda Life Stage, in situ reporter) PMID:20230814
- dpy-22 (Mediator of RNA polymerase II transcription subunit 12): (Nematoda Life Stage, in situ reporter) PMID:12441291
- cki-1 (Cyclin-dependent kinase inhibitor 1): (Nematoda Life Stage, in situ reporter) PMID:9716524; (Nematoda Life Stage, in situ reporter) PMID:17251264
- ddb-1 (DNA damage-binding protein 1): (Nematoda Life Stage, in situ reporter) PMID:17145765
- lin-12 (lin-12/Notch intracellular domain): (Nematoda Life Stage, in situ reporter) PMID:8647389; (Nematoda Life Stage, in situ reporter) PMID:9671583; 1 more
- puf-8 (PUM-HD domain-containing protein): (Nematoda Life Stage, in situ reporter) PMID:16908630
- lin-31 (Protein lin-31): (Nematoda Life Stage, immunohistochemistry) PMID:9604932; (Nematoda Life Stage, immunohistochemistry) PMID:11102360
- lin-36 (Protein lin-36): (Nematoda Life Stage, in situ reporter) PMID:10393123
- chw-1 (CHp/Wrch Rho-like protein homolog): (L3 larva Ce, in situ reporter) PMID:26208319; (L4 larva Ce, in situ reporter) PMID:26208319
- sel-1 (S5 DRBM domain-containing protein): (Nematoda Life Stage, immunohistochemistry) PMID:9043078
- lin-14 (Protein lin-14): (Nematoda Life Stage, immunohistochemistry) PMID:1916265; (Nematoda Life Stage, immunohistochemistry) PMID:2922060
- sem-4 (Spalt-like protein sem-4): (Nematoda Life Stage, in situ reporter) PMID:10926783
- dpl-1 (Transcription factor dpl-1): (Nematoda Life Stage, immunohistochemistry) PMID:11463372
- wdr-5.1 (WD repeat-containing protein wdr-5.1): (Nematoda Life Stage, in situ reporter) PMID:17967446
- let-60 (Ras protein let-60): (Nematoda Life Stage, in situ reporter) PMID:9533963
- egl-18 (Putative transcription factor egl-18): (Nematoda Life Stage, in situ reporter) PMID:12399309
- sel-8 (Protein lag-3): (Nematoda Life Stage, in situ reporter) PMID:10884418
- let-502 (Rho-associated protein kinase let-502): (Nematoda Life Stage, in situ reporter) PMID:22975323
- lip-1 (Dual specificity protein phosphatase lip-1): (Nematoda Life Stage, in situ reporter) PMID:11161219
- ceh-20 (Homeobox protein ceh-20): (Nematoda Life Stage, in situ reporter) PMID:15750187; (Nematoda Life Stage, in situ reporter) PMID:19643105; 1 more
- atg-4.1 (Cysteine protease atg-4.1): (Nematoda Life Stage, in situ reporter) PMID:17244357
- nhr-25 (Nuclear hormone receptor family member nhr-25): (Nematoda Life Stage, in situ reporter) PMID:15314147
- set-2 (Histone-lysine N-methyltransferase set-2): (Nematoda Life Stage, in situ reporter) PMID:17967446; (Nematoda Life Stage, in situ reporter) PMID:20188723
- ect-2 (Protein ECT2): (Nematoda Life Stage, in situ reporter) PMID:16170304
- evl-20 (ADP-ribosylation factor-like protein 2): (Nematoda Life Stage, in situ reporter) PMID:12015966
- eps-8 (SAM domain-containing protein;SH3 domain-containing protein): (Nematoda Life Stage, in situ reporter) PMID:16688213
- apr-1 (Adenomatous polyposis coli protein;Adenomatous polyposis coli protein-related protein 1): (Nematoda Life Stage, immunohistochemistry) PMID:10766743
- trr-1 (Transcription-associated protein 1): (Nematoda Life Stage, immunohistochemistry) PMID:15068795
- unc-62 (Homeobox protein unc-62): (Nematoda Life Stage, in situ reporter) PMID:17244357; (Nematoda Life Stage, in situ reporter) PMID:19643105
- eor-1 (C2H2-type domain-containing protein;Zinc finger protein): (Nematoda Life Stage, in situ reporter) PMID:12130541
- plx-1 (Sema domain-containing protein): (Nematoda Life Stage, in situ reporter) PMID:15936335; (Nematoda Life Stage, in situ reporter) PMID:11959816
- lin-53 (putative histone-binding protein lin-53): (Nematoda Life Stage, in situ reporter) PMID:9875852
- set-1 (Histone-lysine N-methyltransferase set-1;SET domain-containing protein): (Nematoda Life Stage, in situ reporter) PMID:12119097
- let-418 (Protein let-418): (Nematoda Life Stage, in situ reporter) PMID:11076750
- bar-1 (Beta-catenin/armadillo-related protein 1): (Nematoda Life Stage, immunohistochemistry) PMID:9716532
- vav-1 (Protein vav;Protein vav-1): (Nematoda Life Stage, in situ reporter) PMID:16239437
- ref-2 (Zinc finger transcription factor ref-2): (Nematoda Life Stage, immunohistochemistry) PMID:12091304
- sur-2 (Mediator of RNA polymerase II transcription subunit 23): (Nematoda Life Stage, in situ reporter) PMID:7557379
- daf-12 (Nuclear hormone receptor HR3;Nuclear hormone receptor family member daf-12): (Nematoda Life Stage, in situ reporter) PMID:10859169
- eor-2 (EOR-2): (Nematoda Life Stage, in situ reporter) PMID:12130541
- mir-84 (ncRNA): (Nematoda Life Stage, in situ reporter) PMID:15766527
- sop-3 (Mediator complex subunit 1;Mediator of RNA polymerase II transcription subunit 1.1): (Nematoda Life Stage, in situ reporter) PMID:11171401
- alg-1 (Protein argonaute-1): (Nematoda Life Stage, in situ reporter) PMID:19627982
